Phenotype: Fibular bowing
Species: Homo sapiens
Database: Human Phenotype Ontology gene annotations
Description: A bending or abnormal curvature of the fibula.
Identifier: HP:0010502
Synonyms: Bowed calf bone
Parent terms: is a Bowing of the legs; is a Abnormal fibula morphology

Genes with this phenotype in their diseases (12):
- CCDC47 (coiled-coil domain containing 47): trichohepatoneurodevelopmental syndrome (OMIM:618268, 2/4)
- CILK1 (ciliogenesis associated kinase 1): endocrine-cerebro-osteodysplasia syndrome (OMIM:612651, 2/6)
- CLCN5 (Cl-/H+ antiporter 5): X-linked recessive hypophosphatemic rickets (OMIM:300554); Dent disease type 1 (OMIM:300009)
- COL11A2 (collagen type XI alpha 2 chain): Autosomal recessive otospondylomegaepiphyseal dysplasia (ORPHA:1427, occasional)
- CYP27B1 (cytochrome P450 family 27 subfamily B member 1): vitamin D-dependent rickets, type 1A (OMIM:264700)
- CYP2R1 (cytochrome P450 family 2 subfamily R member 1): vitamin D hydroxylation-deficient rickets, type 1B (OMIM:600081)
- FGFR3 (fibroblast growth factor receptor 3): Severe achondroplasia-developmental delay-acanthosis nigricans syndrome (ORPHA:85165, frequent)
- NOTCH2 (notch receptor 2): acroosteolysis dominant type (OMIM:102500, 1/9)
- PHEX (phosphate regulating endopeptidase X-linked): X-linked dominant hypophosphatemic rickets (OMIM:307800)
- SERPINH1 (serpin family H member 1): osteogenesis imperfecta type 10 (OMIM:613848, 1/1)
- SLC34A3 (solute carrier family 34 member 3): hereditary hypophosphatemic rickets with hypercalciuria (OMIM:241530)
- VDR (vitamin D receptor): vitamin D-dependent rickets, type 2A (OMIM:277440)
